# guanyl-nucleotide exchange factor complex

Organism: Homo sapiens
Source: Harmonizome dataset COMPARTMENTS Curated Protein Localization Evidence Scores
Set type: cellular component
Association: protein-cellular component associations by integrating evidence from manual literature curation
Measurement: association by literature curation

A protein complex that stimulates the exchange of guanyl nucleotides associated with a GTPase. (Gene Ontology, GO_0032045)

Genes (7):
PDE3B, RGP1, RIC1, RASGRP3, RAP1A, DGKI, KNDC1
